kinetochore
Gallus gallus, Gene Ontology annotations

A multisubunit complex that is located at the centromeric region of DNA and provides an attachment point for the spindle microtubules.

Identifier: GO:0000776
Synonyms: condensed chromosome kinetochore; condensed nuclear chromosome kinetochore
Parent terms: is a intracellular membraneless organelle; is a supramolecular complex; part of condensed chromosome, centromeric region
Child terms with annotated genes: inner kinetochore (13); outer kinetochore (14); RZZ complex (3)
Aspect: cellular component
Evidence codes: IBA biological aspect of ancestor; IEA electronic annotation; ISS sequence or structural similarity

Genes annotated directly (5):
- NDC80 (NDC80, kinetochore complex component): located in, ISS; IEA
- MAD2L1 (mitotic arrest deficient 2 like 1): colocalizes with, IEA | is active in, IBA | located in, IEA
- HSF1 (heat shock transcription factor 1): located in, IEA; ISS
- DCTN1 (dynactin subunit 1): is active in, IBA | located in, ISS
- MEAF6 (MYST/Esa1-associated factor 6): located in, ISS

Genes annotated directly: located in, IEA (45):
- SIN3A (SIN3 transcription regulator family member A)
- NSL1 (NSL1, MIS12 kinetochore complex component)
- PHF2 (PHD finger protein 2)
- BUB3 (BUB3, mitotic checkpoint protein)
- PSEN1 (presenilin 1)
- PSEN2 (presenilin 2)
- FIRRM (FIGNL1 interacting regulator of recombination and mitosis)
- CENPE (centromere protein E)
- CHMP1B (charged multivesicular body protein 1B)
- TRAPPC12 (trafficking protein particle complex 12)
- CHMP7 (charged multivesicular body protein 7)
- PINX1 (PIN2 (TERF1) interacting telomerase inhibitor 1)
- CHMP2A (charged multivesicular body protein 2A)
- CDT1 (chromatin licensing and DNA replication factor 1)
- CENPT (centromere protein T)
- NUF2 (NUF2, NDC80 kinetochore complex component)
- KIF18A (kinesin family member 18A)
- TP53BP1 (tumor protein p53 binding protein 1)
- MAD1L1 (MAD1 mitotic arrest deficient like 1)
- APC (APC, WNT signaling pathway regulator)
- SS18L1 (SS18L1, nBAF chromatin remodeling complex subunit)
- CHMP5 (charged multivesicular body protein 5)
- HNRNPU (heterogeneous nuclear ribonucleoprotein U)
- KAT2B (lysine acetyltransferase 2B)
- CHMP4C (charged multivesicular body protein 4C)
- CHMP3 (charged multivesicular body protein 3)
- CENPI (centromere protein I)
- PRPF4B (pre-mRNA processing factor 4B)
- DYNC1I1 (dynein cytoplasmic 1 intermediate chain 1)
- ZNF276 (zinc finger protein 276)
- CENPF (centromere protein F)
- DCTN2 (dynactin subunit 2)
- RASSF2 (Ras association domain family member 2)
- SPC25 (SPC25, NDC80 kinetochore complex component)
- ZWILCH (zwilch kinetochore protein)
- CHAMP1 (chromosome alignment maintaining phosphoprotein 1)
- FBXO28 (F-box protein 28)
- CHMP2B (charged multivesicular body protein 2B)
- CENPO (centromere protein O)
- TPR (translocated promoter region, nuclear basket protein)
- LRWD1 (leucine rich repeats and WD repeat domain containing 1)
- MEIKIN (meiotic kinetochore factor)
- XPO1 (exportin 1)
- MIS12 (MIS12, kinetochore complex component)
- CBX5 (chromobox 5)

Genes annotated directly: is active in, IBA (20):
- AURKB (aurora kinase B)
- BIRC5 (baculoviral IAP repeat containing 5)
- CLASP2 (cytoplasmic linker associated protein 2)
- DYNC1LI2 (dynein cytoplasmic 1 light intermediate chain 2)
- FBXW11 (F-box and WD repeat domain containing 11)
- GPATCH11 (G-patch domain containing 11)
- H3-3B (H3.3 variant histone B)
- INCENP (inner centromere protein)
- INCENPL (inner centromere protein antigens 135/155kDa-like)
- LOC107053365 (cytoplasmic dynein 1 light intermediate chain 2-like)
- LOC424111 (uncharacterized LOC424111)
- LOC768589 (baculoviral IAP repeat-containing protein 5.1-like)
- LOC776720 (cytoplasmic dynein 1 light intermediate chain 2-like)
- NDE1 (nudE neurodevelopment protein 1)
- NDEL1 (nudE neurodevelopment protein 1 like 1)
- PLK2 (polo like kinase 2)
- PLK3 (polo like kinase 3)
- SGO1 (shugoshin 1)
- SGO2 (shugoshin 2)
- TEX14 (testis expressed 14, intercellular bridge forming factor)

Genes annotated directly: is active in, IBA | located in, IEA (15):
ZNF207 KNSTRN DYNC1LI1 BUB1B SPOUT1 TTK ANAPC16 PLK1 CENPC BUB1 CENPW MTBP CENPH SKA3 PAFAH1B1

Genes annotated directly: colocalizes with, IEA (9):
NUP98, NUP43, NUP85, AHCTF1, RANGAP1, NUP133, SEH1L, NEK2, NUP107

Further genes annotated to more specific terms (16):
- SKA1 (spindle and kinetochore associated complex subunit 1)
- ORC2 (origin recognition complex subunit 2)
- ZW10 (zw10 kinetochore protein)
- CENPL (centromere protein L)
- CENPS (centromere protein S)
- KNTC1 (kinetochore associated 1)
- CENPK (centromere protein K)
- LOC121108481 (spindle and kinetochore-associated protein 1-like)
- SPDL1 (spindle apparatus coiled-coil protein 1)
- ITGB3BP (integrin subunit beta 3 binding protein)
- CENPP (centromere protein P)
- CENPM (centromere protein M)
- CENPQ (centromere protein Q)
- SKA2P1
- CENPU (centromere protein U)
- DSN1 (DSN1 homolog, MIS12 kinetochore complex component)
